# MSTO-211H

Organism: Homo sapiens
Source: Harmonizome dataset COSMIC Cell Line Gene CNV Profiles
Set type: cell line
Association: gene-cell line associations by copy number variation of gene across cell lines
Measurement: copy number variation by microarray

Human mesothelioma cell line; established from the pleural effusion of a 62-year-old Caucasian man with mesothelioma (malignant biphasic) who did not have any prior therapy. (BRENDA Tissue and Enzyme Source Ontology, BTO_0002425)

High copy number (7):
- MIR1206 (microRNA 1206)
- MIR1207 (microRNA 1207)
- MIR1205 (microRNA 1205)
- MIR1208 (microRNA 1208)
- LINC02912 (long independently transcribed non-coding RNA 2912)
- MIR1204 (microRNA 1204)
- PVT1 (Pvt1 oncogene)

Low copy number (4):
GINM1, LATS1, KATNA1, RPS18P9
